GO term: negative regulation of ubiquitin-dependent protein catabolic process
Species: Aspergillus nidulans FGSC A4
Database: Gene Ontology annotations
Description: Any process that stops, prevents, or reduces the frequency, rate or extent of ubiquitin-dependent protein catabolic process.
Identifier: GO:2000059
Parent terms: is a negative regulation of protein catabolic process; is a regulation of ubiquitin-dependent protein catabolic process
Regulates: negatively regulates ubiquitin-dependent protein catabolic process
Child terms with annotated genes: negative regulation of proteasomal ubiquitin-dependent protein catabolic process (1)
Aspect: biological process
Evidence codes: IBA biological aspect of ancestor

Genes annotated directly (1):
- creC: involved in, IBA

Further genes annotated to more specific terms (1):
ANIA_10138
